GO term: extracellular matrix disassembly
Species: Rattus norvegicus
Database: Gene Ontology annotations
Description: A process that results in the breakdown of the extracellular matrix.
Identifier: GO:0022617
Parent terms: is a cellular component disassembly; is a extracellular matrix organization
Child terms with annotated genes: basement membrane disassembly (3); biofilm matrix disassembly (1)
Aspect: biological process
Evidence codes: IBA biological aspect of ancestor; IEA electronic annotation; ISO sequence orthology; ISS sequence or structural similarity

Genes annotated directly (2):
- Mmp13 (matrix metallopeptidase 13): involved in, ISS; ISO
- Klk5 (kallikrein related-peptidase 5): involved in, IBA

Genes annotated directly: acts upstream of or within, ISO (4):
Klk4, Mmp20, Pbxip1, Wdr72

Genes annotated directly: involved in, IEA; ISO (9):
Adamts15, Adamts5, Cma1, Flot1, Kif9, Lamc1, Mmp2, Noxo1, Sh3pxd2b

Genes annotated directly: involved in, ISO (6):
Eng, Exoc8, Mmp9, Plg, Tpsab1, Washc1

Further genes annotated to more specific terms (3):
Ctsg, Ctss, Hpn
